Gene set: nuclear chromosome (GO:0000228)
Species: Caenorhabditis elegans
Database: WormEnrichr library GO Cellular Component 2018
Set type: genes annotated to a Gene Ontology cellular component

Genes (46):
- air-1 (Aurora kinase)
- air-2 (Aurora/IPL1-related protein kinase 2)
- atl-1 (Serine/threonine-protein kinase ATR;non-specific serine/threonine protein kinase)
- brc-2 (DNA repair protein brc-2)
- cdc-6 (Cell division control protein)
- ceh-39 (Homeobox protein ceh-39)
- cid-1 (4Fe-4S ferredoxin-type domain-containing protein)
- csc-1 (Chromosome segregation and cytokinesis defective protein 1)
- csr-1 (Piwi domain-containing protein)
- dpy-26 (Condensin complex subunit dpy-26)
- dpy-27 (Chromosome condensation protein dpy-27)
- dpy-28 (Condensin complex subunit 1)
- drh-3 (Helicase ATP-binding domain-containing protein)
- ego-1 (RNA-directed RNA polymerase)
- ekl-1 (Tudor domain-containing protein)
- him-14 (MutS protein homolog him-14)
- him-3 (HORMA domain-containing protein)
- him-6 (RecQ-like DNA helicase blm-1)
- him-8 (C2H2-type domain-containing protein)
- klp-19 (Kinesin-like protein klp-19)
- lin-14 (Protein lin-14)
- lin-54 (CRC domain-containing protein;Protein lin-54)
- mei-2 (Meiotic spindle formation protein 2)
- mes-4 (Histone-lysine N-methyltransferase mes-4)
- msh-2 (DNA mismatch repair proteins mutS family domain-containing protein)
- msh-5 (MutS protein homolog 5)
- nol-6 (Nucleolar protein 6)
- orc-2 (Origin recognition complex subunit 2)
- pal-1 (Homeobox protein pal-1)
- rad-50 (DNA repair protein rad-50;Zinc-hook domain-containing protein)
- rad-51 (DNA repair protein RAD51 homolog)
- rec-8 (Meiotic recombination protein rec-8)
- scc-2 (Nipped-B-like protein scc-2)
- sdc-1 (C2H2-type domain-containing protein;Zinc finger protein sdc-1)
- sdc-2 (Sex determination and dosage compensation protein sdc-2)
- sep-1 (Separin homolog sep-1)
- smc-5 (Structural maintenance of chromosomes protein 5)
- smc-6 (Structural maintenance of chromosomes protein 6 homolog smc-6)
- somi-1 (Zinc finger protein somi-1)
- spo-11 (DNA topoisomerase (ATP-hydrolyzing);Meiotic recombination protein spo-11)
- syp-4 (Synaptonemal complex protein 4)
- thoc-5 (THO complex subunit 5)
- tim-1 (Protein timeless homolog)
- zim-1 (C2H2-type domain-containing protein)
- zim-2 (C2H2-type domain-containing protein)
- zim-3 (C2H2-type domain-containing protein)
